Organism: Saccharomyces cerevisiae S288C
Source: Alliance of Genome Resources disease annotations
Evidence codes: IEA electronic annotation

Associated genes (2):
- GPA1 (guanine nucleotide-binding protein subunit alpha): implicated via orthology, IEA based on GNA11 (Hsa), Gna11 (Mmu)
- GPA2 (guanine nucleotide-binding protein subunit alpha): implicated via orthology, IEA based on GNA11 (Hsa)

Disease: autosomal dominant hypocalcemia 2
An autosomal dominant hypocalcemia that has material basis in heterozygous mutation in the G protein subunit alpha 11 gene (GNA11) on chromosome 19p13.
Identifier: DOID:0090108
Synonyms: HYPOC2
Parent terms: is a autosomal dominant hypocalcemia
